Organism: Homo sapiens
Source: Enrichr library Enrichr Submissions TF-Gene Coocurrence
Set type: genes that most often occur with a transcription factor in gene lists submitted by users
Resource: http://amp.pharm.mssm.edu/Enrichr

Genes (299):
ABCC3 ABLIM1 ACTA2 ADGRG1 ADM AHNAK AKAP12 ALDH1A3 ALDOC ANXA1 ANXA2 ANXA3 AP1M2 APOE AQP3 ASS1 ATF3 ATP1B1 AURKB BAIAP2L1 BHLHE40 BMP4 BTG2 C3 CA2
CAPG CCN1 CCN2 CCND1 CCND2 CD24 CD44 CD55 CD74 CD9 CDC50B CDCP1 CDH1 CDH3 CDKN1A CEBPD CELSR1 CGN CHEK2 CKB CLDN1 CLDN3 CLDN4 CLDN7 CLU
COL17A1 COL18A1 COL1A1 COL3A1 COL4A1 CPA4 CSTB CTDSP2 CTSH CXADR CXCL10 CXCL12 CXCR4 DDIT4 DDR1 DDR2 DHCR24 DHRS3 DLC1 DPP4 DSC2 DSG2 DSP DUSP1 DUSP4
DUSP5 DUSP6 EDN1 EFNA1 EFNA2 EFNB2 EGFR EGLN3 EGR1 EGR2 EHF ELF3 EMP1 EPAS1 EPCAM EPHA2 EPHX1 EPS8L2 ERBB3 ERRFI1 ESRP1 ETS2 EZR F11R F2RL1
F3 FABP5 FADS1 FANCA FBXO32 FERMT1 FGFBP1 FGFR1 FGFR3 FHL2 FLNB FMO4 FN1 FOS FOSL2 FOXA1 FST FXYD3 GADD45A GALNT3 GATA3 GBP2 GDF15 GJB2 GLUL
GPNMB GPRC5A GPX3 GRB7 GRHL2 GSN HECA HES1 HHAT HMOX1 HOOK1 HOOK2 HPGD HSPB1 HTRA1 ICAM1 ID1 ID2 ID3 IER3 IFITM3 IGFBP2 IGFBP3 IGFBP4 IGFBP5
INSIG1 IRF1 ITGA6 ITGB4 ITM2C JAG1 JUN JUNB JUP KCNK1 KLF4 KLF5 KLF6 KRT15 KRT17 KRT18 KRT19 KRT7 KRT8 LAD1 LAMA3 LAMB3 LAMC2 LCN2 LGALS3
LGALS3BP LGALSL LIMA1 LLGL2 LMO7 LRIG1 LSR MAFB MAL2 MAP7 MAPK13 MARVELD2 MGST1 MLF2 MMP14 MMP2 MPZL2 MRTFA MYC MYH14 MYO5B MYO5C NCOA3 NDRG1 NET1
NFKBIA NIBAN1 NQO1 NT5E NUPR1 OCLN PBX1 PCDHB16 PDGFB PDK4 PDLIM1 PDPK1 PERP PFKFB3 PHLDA1 PKN1 PKP1 PKP2 PKP3 PLK2 PMEPA1 PMP22 POLR1G POLR2D PPL
PRG2 PRKCSH PRNP PROM1 PRSS8 PTGS2 PTP4A3 PTPRF PXDN RAB25 RBM47 RBP1 RETREG1 RGS2 RIPK4 RND3 RRM2 S100A10 S100A14 S100A16 S100A6 SAT1 SCNN1A SDC1 SDC4
SELENOP SERINC2 SERPINB5 SERPINB8 SERPINE1 SERPINE2 SFN SGK1 SGK3 SLC2A1 SLC40A1 SLC7A5 SLPI SOAT2 SORL1 SOX4 SOX9 SPINT1 SPINT2 SPP1 ST14 SULF2 TACSTD2 TAGLN2 TFAP2A
TFCP2L1 TGFBI TGM2 THBS1 TIMP3 TINAGL1 TJP2 TJP3 TM4SF1 TMPRSS2 TNC TNFAIP3 TNFRSF12A TPD52 TRAF3 TRIM29 TSPAN13 TUBA4A TUFT1 TXNIP VIM VSIG2 WFDC2 ZFP36

Gene set: IRF6
